Curated Gene Ontology annotations of one organism
Evidence codes: EXP inferred from experiment; IDA direct assay; ISS sequence or structural similarity

3-oxoacyl-[acyl-carrier-protein] synthase activity (molecular function, GO:0004315)
- fabF (3-oxoacyl-[acyl-carrier-protein] synthase 2): enables, ISS

3-phosphoshikimate 1-carboxyvinyltransferase activity (molecular function, GO:0003866)
- aroA (3-phosphoshikimate 1-carboxyvinyltransferase): enables, ISS

cysteine-S-conjugate beta-lyase activity (molecular function, GO:0047804)
- metC (Cystathionine beta-lyase): enables, ISS

glycerol kinase activity (molecular function, GO:0004370)
- glpK (Glycerol kinase): enables, ISS

isocitrate dehydrogenase (NADP+) activity (molecular function, GO:0004450)
- icd (Isocitrate dehydrogenase [NADP]): enables, ISS

oxoglutarate dehydrogenase (succinyl-transferring) activity (molecular function, GO:0004591)
- sucA (2-oxoglutarate dehydrogenase E1 component): enables, ISS

protein homodimerization activity (molecular function, GO:0042803)
- hemF (Oxygen-dependent coproporphyrinogen-III oxidase): enables, ISS

succinate dehydrogenase (quinone) activity (molecular function, GO:0008177)
- sdhA (Succinate dehydrogenase flavoprotein subunit): enables, ISS

thioredoxin-dependent peroxiredoxin activity (molecular function, GO:0140824)
- bcp (Putative peroxiredoxin bcp): enables, ISS

cytoplasm (cellular component, GO:0005737)
- metC: located in, ISS
- sdhE (FAD assembly factor SdhE): located in, ISS
- rsmB (Probable ribosomal RNA small subunit methyltransferase B): located in, ISS

host cell cytosol (cellular component, GO:0044164)
- CBU_0072 (Ankyrin repeat protein): part of, IDA PMID:19411324

host cell endoplasmic reticulum (cellular component, GO:0044165)
- CBU_0372 (Fido domain-containing protein): part of, IDA PMID:23813730
- CBU_1576 (Hypothetical membrane spanning protein): part of, IDA PMID:23813730

host cell mitochondrion (cellular component, GO:0033650)
- CBUA0020 (Uncharacterized protein): part of, IDA PMID:23813730

host cell nucleus (cellular component, GO:0042025)
- CBU_0388 (Uncharacterized protein): part of, IDA PMID:23813730

plasma membrane (cellular component, GO:0005886)
- sdhA: located in, ISS

glycerol metabolic process (biological process, GO:0006071)
- glpK: involved in, ISS

symbiont-mediated detoxification of host-generated reactive oxygen species (biological process, GO:0141082)
- sodC (Superoxide dismutase [Cu-Zn]): involved in, EXP PMID:25962997

symbiont-mediated evasion of recognition by host pattern recognition receptor (biological process, GO:0141141)
- CBU_0678 (D-glycero-D-manno-heptose-1-phosphate adenylyltransferase): involved in, EXP PMID:29481553

symbiont-mediated generation of symbiont replication vacuole (biological process, GO:0141213)
- CBU_1556 (Hypothetical membrane spanning protein): involved in, EXP PMID:25422265

symbiont-mediated perturbation of host actin cytoskeleton via filamentous actin depolymerization (biological process, GO:0141030)
- CBU_0041 (Uncharacterized protein CBU_0041): involved in, EXP PMID:27324482; involved in, EXP PMID:29331581

symbiont-mediated perturbation of host transcription (biological process, GO:0052026)
- CBU_0781 (Putative ankyrin repeat protein CBU_0781): involved in, EXP PMID:27328359

symbiont-mediated perturbation of host vacuole organization (biological process, GO:0044075)
- CBU_1752 (Uncharacterized protein): involved in, EXP PMID:29339460

Organism: Coxiella burnetii RSA 493
